increased protein phosphorylation during mitotic S phase
Schizosaccharomyces pombe, PomBase single-locus phenotype annotations

A cellular process phenotype observed in the vegetative growth phase of the life cycle in which the phosphorylation of one or more specific proteins, or of specific protein sites, occurs to a greater extent than normal during S phase of the mitotic cell cycle.

Identifier: FYPO:0004353
Synonyms: increased protein phosphorylation during mitotic S phase during vegetative growth; increased protein phosphorylation during mitotic S-phase; increased protein/peptide phosphorylation during mitotic S phase
Parent terms: is a increased protein phosphorylation during vegetative growth
Child terms with annotated genes: increased histone H2A phosphorylation at rDNA during mitotic S phase (1)

Genes whose perturbation gives this phenotype (2):
- clp1 (Cdc14 family protein phosphatase Clp1): clp1delta (deletion, Western blot assay) PMID:15128870
- cdc22 (ribonucleoside reductase large subunit Cdc22): cdc22-M45 (unknown, Not assayed or wild type, Enzyme assay data) PMID:9572736

Further genes annotated to more specific terms (1):
- swi1 (replication fork protection complex subunit Swi1)
